Compound: ruboxistaurin
Species: Rattus norvegicus
Database: DrugCentral

Targets (8):
- Prkcg (protein kinase C, gamma): pIC50 6.49; kinase
- Prkch (protein kinase C, eta): pIC50 6.49; kinase
- Prkcb (protein kinase C, beta): pIC50 6.49; kinase
- Prkcd (protein kinase C, delta): pIC50 6.49; kinase
- Prkce (protein kinase C, epsilon): pIC50 6.49; kinase
- Prkcq (protein kinase C, theta): pIC50 6.49; kinase
- Prkcz (protein kinase C, zeta): pIC50 6.49; kinase
- Prkca (protein kinase C, alpha): pIC50 6.49; kinase
